Organism: Homo sapiens
Source: miEAA, miRTarBase mature

microRNAs (2):
- hsa-miR-26b-5p
- hsa-miR-93-5p

microRNA set: DMAC2
